# RNA polymerase III complex

Organism: Danio rerio
Source: Gene Ontology annotations
Aspect: cellular component
Evidence codes: IBA biological aspect of ancestor; IEA electronic annotation

RNA polymerase III, one of three nuclear DNA-directed RNA polymerases found in all eukaryotes, is a multisubunit complex; typically it produces 5S rRNA, tRNAs and some of the small nuclear RNAs. Two large subunits comprise the most conserved portion including the catalytic site and share similarity with other eukaryotic and bacterial multisubunit RNA polymerases. The remainder of the complex is composed of smaller subunits (generally ten or more), some of which are also found in RNA polymerase I and others of which are also found in RNA polymerases I and II. Although the core is competent to mediate ribonucleic acid synthesis, it requires additional factors to select the appropriate template.

Genes annotated directly (4):
- crcp (CGRP receptor component): part of, IEA; IBA
- polr3c (polymerase (RNA) III (DNA directed) polypeptide C): part of, IEA; IBA
- polr3gla (RNA polymerase III subunit GL a): part of, IBA; IEA
- zgc:171971 (zgc:171971): part of, IEA

Genes annotated directly: part of, IBA (4):
polr1d, polr2k, polr3a, polr3b

Identifier: GO:0005666
Synonyms: DNA-directed RNA polymerase III complex
Parent terms: is a DNA-directed RNA polymerase complex; is a nuclear protein-containing complex
